# FM1-43

Organism: Homo sapiens
Source: DSigDB
Evidence: Therapeutic Target Database

Inhibitor (5):
- CHRM1 (cholinergic receptor muscarinic 1)
- CHRM2 (cholinergic receptor muscarinic 2)
- CHRM3 (cholinergic receptor muscarinic 3)
- CHRM4 (cholinergic receptor muscarinic 4)
- CHRM5 (cholinergic receptor muscarinic 5)
